Preludin
Homo sapiens, DSigDB

Evidence: approved drug, PubChem bioassay activity

Targets (2):
- SLC6A2 (solute carrier family 6 member 2)
- SLC6A3 (solute carrier family 6 member 3)
